Gene list: JHUEM3
Species: Homo sapiens
Database: Harmonizome dataset CCLE Cell Line Gene CNV Profiles
Description: A immortal human uterus-derived cell line cell that has the characteristics: Human uterus endometrioid adenocarcinoma cell line. (Cell Line Ontology, CLO_0050875)
Set type: cell line
Association: gene-cell line associations by copy number variation of gene across cell lines
Measurement: copy number variation by microarray

High copy number (453):
MIR708, ARHGEF17, PAK1, KCTD21, NARS2, KCTD14, USP35, NDUFC2-KCTD14, ALG8, NDUFC2, THRSP, AQP11, GAB2, MIR5579, CLNS1A, AAMDC, INTS4, RSF1, TENM4, NKAIN3, GGH, TTPA, MCM4, UBE2V2, PPDPFL,
MOS, RPS20, SNORD54, ALKAL1, PCMTD1, RGS20, ATP6V1H, TCEA1, YTHDF3, PRKDC, CHCHD7, LYN, TMEM68, SBF1P1, NPBWR1, OPRK1, TGS1, SNAI2, LINC00588, LOC286177, LOC100507651, MRPL15, LYPLA1, SOX17, RUNX2,
OPN5, ADGRF4, BPNT2, PENK, LINC00968, PLAG1, RP1, XKR4, SDR16C5, CD2AP, TNFRSF21, ADGRF1, GTPBP2, FAM110B, LINC03040, LINC01512, VEGFA, RB1CC1, SLC35B2, NFKBIE, HSP90AB1, DRC5, MIR4647, TMEM151B, TFAP2B,
TFAP2D, MRPL14, CAPN11, TMEM63B, PTCHD4, ADGRF2P, DMBT1, ENPP4, SLC25A27, ANKRD66, TDRD6, PLA2G7, MAD2L1BP, MRPS18A, RSPH9, MEP1A, MIR586, MIR4642, SLC29A1, SPATS1, AARS2, LOC100500773, GDF6, POLH, PGK2,
CRISP3, CRISP2, RHAG, LOC100288748, PLEKHF2, NR3C2, ST18, CYP39A1, ENPP5, RCAN2, DEFB113, DEFB114, CLIC5, DEFB110, DEFB112, TSPYL5, SNTG1, CDC5L, LINC01298, INTS8, C6orf141, NDUFAF6, TP53INP1, CCNE2, MTDH,
MIR3150A, MIR3150B, CRISP1, DEFB133, ADGRF5, GEM, CDH17, LINC02906, CIBAR1, RBM12B-AS1, RBM12B, TMEM67, ESRP1, MIR378D2, PDP1, CIBAR1-DT, CTHRC1, FZD6, SLC25A32, TRIQK, MIR875, MIR599, COX6C, RGS22, CPQ,
LRRC73, DLK2, TJAP1, POLR1C, YIPF3, XPO5, SLC22A7, TTBK1, ZNF318, CRIP3, ABCC10, RNF19A, MIR548AO, RPL30, SNORA72, RIDA, ERICH5, LAPTM4B, CFAP418, DCAF13, GSTA7P, PTDSS1, MTERF3, FSBP, RAD54B,
PABPC1, SLEAR, CNPY3, MRPL2, CUL7, KLHDC3, PEX6, PPP2R5D, MEA1, RRP36, GNMT, PTCRA, POLR2K, FBXO43, GLYATL3, BAALC-AS1, MIR3151, BAALC-AS2, FLJ46284, ANKRD46, MIR4471, KCNS2, ATP6V1C1, DNPH1, CUL9,
SRF, POP1, DPY19L4, MATN2, YWHAZ, BEND6, RAB23, BAG2, PAQR8, EFHC1, LOC730101, TRAM2, TMEM14A, SPAG1, GUSBP4, BAALC, SNX31, PTK7, AZIN1, MIR548A3, MIR548D1, MIR548AA1, SUPT3H, COL21A1, KLC4,
OSR2, RUNX1T1, STK3, TDRG1, OARD1, LINC00951, TSPO2, APOBEC2, TREML1, NFYA, UNC5CL, ADCY10P1, LRFN2, NACA4P, ZNF706, MIR206, IL17A, MIR133B, IL17F, MCM3, KIAA1586, ZNF451, MIR5680, HMGCLL1, PRIM2,
KLF10, RRM2B, SDC2, BMP5, OTUD6B, MIR4661, SLC26A7, MMUT, CLXN, DST, DCSTAMP, LRP12, NIPAL2, TREM2, KIF6, LAMTOR1, ANAPC15, PEX39, RPL7L1, VPS13B, NECAB1, PIP4P2, C8orf88, UBR5, MIR4267,
CATSPER2, HCRTR2, DPYS, RSPO2, GFRAL, RPS16P5, TREML3P, MIR4641, TREML2, ODF1, FOXP4, NCR2, MOCS1, DAAM2, TREML4, TREML5P, TREM1, ENY2, NUDCD1, LRTOMT, MIR3165, TBCC, ATP6V0CP3, BICRAL, PRPH2,
MIR139, PDE2A, MLIP-IT1, UBR2, MDFI, CENPQ, RIMS2, ELOVL5, MIR5685, MIR4696, POLD3, PGC, TFEB, KLHL31, EIF3E, PKHD1, TRHR, COA4, MRPL48, PAAF1, PLEKHB1, SACK1B, IL18BP, RNF121, NUMA1,
ARAP1, LRRC1, KCNE3, PXDNL, CKMT1A, TPBGL, LOC100129216, RNF169, FBXO9, CILK1, XRRA1, GSTA3, GSTA4, CHRDL2, NEU3, FRS3, TOMM6, PRICKLE4, PPME1, DNAJB13, RELT, EMC2, RAB6A, MIR4692, STARD10,
ATG16L2, GCLC, MALL, NPHP1, SYBU, DEFB108B, KCNV1, GSTA1, GSTA5, GCM1, SPCS2, UCP2, PGM2L1, OR2AT4, FAM86C1P, TRERF1, NCALD, GUCA1B, MRPS10, TINAG, FAM168A, UCP3, GRHL2, P2RY6, P2RY2,
LOC100133315, CEBPD, MTLN, LOC100507334, MIR2053, ABRA, TMEM74, MED20, BYSL, USP49, SLCO2B1, TAF8, C6orf132, GUCA1A, CCND3, ANGPT1, C2CD3, EBAG9, UQCRB, PKHD1L1, ZFPM2, GRK3, P4HA3, VIRMA, OXR1,
EYA1, CHRNB3, XKR9, LACTB2, TRAM1, LOC286190, FCHSD2, SMIM19, LRRC69, ENPP2, MSC, KRTAP5-8, KRTAP5-7, UTP23, AARD, SLC20A2, TRPA1, MAL2, MIR3610, RAD21, RAD21-AS1, CCN3, EIF3H, ALG10B, DSCC1,
KRTAP5-10, KRTAP5-9, KRTAP5-11, NADSYN1, SLC30A8, TAF2, TNFRSF11B, LOC100132891, TRPS1, DHCR7, MED30, LINC00536, LOC392232, CPNE3, PSKH2, SAMD12-AS1, PEX2, FLJ42102, UBE2W, ELOC, TMEM70, LY96, ZC2HC1A, IL7, JPH1,
PKIA, HEY1, RBIS

Low copy number (471):
MCPH1, NFIB, SLC37A1, RNF166, GNA11, SPATA31A6, BCAS1, HHAT, LINC00158, GPRC5A, ADGRE1, DLC1, NUTM2G, CRADD, EGLN1, SHLD2, POU6F2-AS1, CFAP144P1, LOC339622, WDR88, CDC14C, STXBP6, C7orf25, MRPL32, PSMA2,
BLVRA, MIR3943, LOC100506895, MRPS24, DDX56, TMED4, AEBP1, POLD2, POLM, MIR4649, GCK, MYL7, DBNL, YKT6, PGAM2, OGDH, POLR2J4, UBE2D4, LINC00957, MIR4657, H2AZ2, PPIA, CAMK2B, NUDCD3, SPDYE1,
RASA4CP, RALA, LOC646999, YAE1, INHBA, URGCP-MRPS24, URGCP, LINC00265, VPS41, BNC2, LOC100130673, LSM5, UPP1, C7orf57, PKD1L1-AS1, HUS1, SUN3, RP9P, RP9, EGFR-AS1, SEC61G, NT5C3A, NPC1L1, ZNRF2P1, LINC00997,
MIR550A2, MIR550B2, NACAD, MYO1G, PURB, SNHG15, SNORA9, ZMIZ2, RAMP3, IGFBP3, IGFBP1, ADCY1, RNY5, SEPTIN7P2, SNORA5B, SNORA5A, SNORA5C, LINC00525, LINC02902, MPLKIP, KBTBD2, AOAH-IT1, STARD3NL, EPDR1, SFRP4,
MIR1200, GPR141, HNRNPA2B1, NFE2L3, CBX3, D21S2088E, RPS2P32, MALSU1, LOC401324, EEPD1, GPNMB, SNORD93, TOMM7, IL6, NUP42, LOC100506178, INHBA-AS1, COA1, FKBP9, FASTKD4, DPY19L1P1, CCM2, SNX10, DUBR, MIR148A,
HERPUD2, MATCAP2, AOAH, NME8, TRIL, ZNRF2, DKFZP586I1420, MIR550B1, MIR550A1, SKAP2, GGCT, HOXA6, HOXA-AS3, HOXA10-HOXA9, HOXA3, HOTAIRM1, HOXA7, MIR196B, HOXA10, HOXA5, HOXA1, HOXA4, HOXA9, HOXA10-AS, HOXA2,
GARS1, LOC401320, CRHR2, LINC02860, HERC2P9, PRR15, CLK2P1, CCDC126, FAM221A, TBX20, KIAA0087, ZNF717, INMT, AQP1, HYCC1, DPY19L1, TNS3, VSTM2A, VSTM2A-OT1, LINC01446, LINC00317, AVL9, LINC00308, LOC286189, FGF7P6,
MIR550A3, MTURN, FKBP14, DDC-AS1, NPVF, PALM3, PODNL1, DCAF15, IL27RA, RLN3, CC2D1A, BRME1, CYCS, ANLN, GSDME, STX10, IER2, NACC1, LYL1, TRMT1, LOC100506497, TRA2A, STK31, PALS2, NOD1,
MINDY4, INMT-MINDY4, POM121L12, NEUROD6, IGF2BP3, TMEM196, POLR1F, MIR3146, ITPRID1, PPP1R17, GIPC1, PTGER1, ADGRE5, DDX39A, GHRHR, FERD3L, TWIST1, EGFR, DPY19L2P3, ZNRF2P2, PLEKHA8, WIPF3, RPL23P8, CTU2, VWC2,
RFX1, ADGRL1, ASF1B, LOC100507373, SAMD1, LOC113230, PRKACA, MIR27A, MIR24-2, MIR181C, MIR23A, NANOS3, MIR23AHG, MIR181D, MRI1, YJU2B, C19orf53, ZSWIM4, CACNA1A, SP4, NPY, DPY19L2P1, LOC441204, OCM, FIGNL1,
KLHL7, KLHL7-DT, LINC00320, MIR4470, ASPH, HPVC1, PKD1L1, PKN1, OSBPL3, PRPS1L1, SCRN1, SP8, CA8, JAZF1-AS1, EVX1, HOXA13, HOXA11-AS, HOTTIP, HOXA11, NFIX, KLC3, RNF216-IT1, ADCYAP1R1, BMPER, CDK13,
ZNF853, INTS15, ZDHHC4, TAX1BP1, FSCN1, ACTB, MIR589, FBXL18, CPVL, LOC100130298, MACC1-AS1, MACC1, SEPTIN7, PER3P1, RAC1, KDELR2, FAM220A, GRID2IP, PMS2CL, SPMIP7, ZPBP, USP42, AIMP2, C1GALT1, RNF216,
RPA3, WIPI2, ITGB8, AGR2, AGR3, AHR, RBAKDN, RBAK-RBAKDN, RBAK, RNF216P1, ANKMY2, MIR548H4, SOSTDC1, HIBADH, EIF2AK1, ZNF12, SLC29A4, LOC440040, DDC, C8orf34, KDM4C, PMS2, DAGLB, BRAT1, MIR4648,
LFNG, AMZ1, HERC2P7, LOC100131257, CYTH3, CHIAP2, PREX2, WHAMMP3, GOLGA8IP, MIOS, GOLGA8EP, RAPGEF5, AP5Z1, MIR4656, PAPOLB, RADIL, CHST12, TTYH3, LRRC72, LINC01270, SPMIP4, TNRC18, GLCCI1, HECW1, COMMD10,
ATG9B, COXFA4, BTG3, SNX13, GRB10, C21orf91-OT1, LINC03147, GNA12, MMD2, TUBGCP5, LOC100505718, CHD7, NIPA1, TMEM106B, MEOX2, C21orf91, TSPAN13, FOXK1, ELFN1, NPSR1, IKZF1, MRM2, NUDT1, ICA1, HERC2P2,
MIRLET7C, MIR99A, MIR125B2, STK17A, VWDE, CXADR, TMEM184A, MAFK, INTS1, PSMG3-AS1, PSMG3, TFAMP1, TMPRSS15, UNCX, LINC01549, MIR4655, CRPPA-AS1, SNX8, STEAP1B, ZNF890P, ARL4A, NDN, MKRN3, MIR4508, MICALL2,
ZFAND2A, CYP2W1, IQCE, LOC283683, BZW2, MYO16, MIR339, DNAH11, AMPH, ZNF815P, JAZF1, CLVS1, ANKRD20A11P, COL28A1, BAG1, SPINK4, SCIN, MAGEL2, NIPA2, AQP7, NFX1, CHMP5, LOC388813, SAMSN1-AS1, COX19,
CARD11, DNAJA1, HSPA13, CCDC107, RMRP, ARHGEF39, SIT1, MIR4667, CD72, TESK1, CIMIP2B, NRIP1, FLJ44511, PDGFA, SMU1, CA9, TLN1, TPM2, CREB3, NPR2, GBA2, RGP1, MSMP, HINT2, SPAG8,
FAM221B, TMEM8B, HRCT1, OR13J1, SPAAR, MIR4747, OR2S2, CREB5, DCAF12, GPR146, LOC442497, FOXL3-OT1, ATP8B5P, AQP3, GOLGA6L1, UHRF1, B4GALT1, IMMP1L, DNAAF5, PRKAR1B, RBM11
